# sensory neuron axon guidance (GO:0097374)

Organism: Caenorhabditis elegans
Source: WormEnrichr library GO Biological Process AutoRIF
Set type: genes linked to the term through PubMed papers that mention both

Genes (29):
- daf-6 (SSD domain-containing protein)
- dsh-1 (DiSHevelled related)
- egl-10 (Regulator of G-protein signaling egl-10)
- glr-1 (Glutamate receptor 1)
- hlh-17 (Helix-loop-helix protein 17)
- lin-14 (Protein lin-14)
- lin-17 (Frizzled-4)
- lin-44 (Abnormal cell lineage protein 44)
- mig-5 (Segment polarity protein dishevelled homolog mig-5)
- mls-2 (Homeobox protein mls-2)
- nlg-1 (Carboxylesterase type B domain-containing protein;Neuroligin-1)
- prkl-1 (LIM zinc-binding domain-containing protein)
- ptr-10 (SSD domain-containing protein)
- sax-1 (Serine/threonine-protein kinase sax-1)
- sax-2 (MOR2-PAG1_N domain-containing protein;Protein furry C-terminal domain-containing protein)
- sax-3 (Protein sax-3)
- sax-7 (Fibronectin type-III domain-containing protein;Neuroglian)
- sra-6 (Serpentine receptor class alpha-6)
- srb-6 (Serpentine receptor class beta-6)
- unc-115 (Actin-binding lim zn-finger protein limatin involved in axon guidance)
- unc-34 (VASP tetramerization domain-containing protein;VASP_tetra domain-containing protein;WH1 domain-containing protein)
- unc-40 (Netrin receptor unc-40)
- unc-42 (Homeobox protein unc-42)
- unc-44 (AO66 ankyrin;Ankyrin-2;Trans-sialidase;UNC-44;ZU5 domain-containing protein)
- unc-5 (Netrin receptor unc-5)
- unc-6 (Netrin unc-6)
- vab-1 (Ephrin receptor 1)
- vab-3 (Paired box protein 6 homolog)
- vang-1 (Vang-like protein)
